cell cortex of growing cell tip
Nakaseomyces glabratus CBS 138, Gene Ontology annotations

Any cell cortex that is part of a growing cell tip.

Identifier: GO:1902716
Synonyms: cell cortex of growing cell end
Parent terms: is a cell cortex of cell tip; part of growing cell tip
Aspect: cellular component
Evidence codes: IEA electronic annotation

Genes annotated directly: located in, IEA (9):
CAGL0F00671g, CAGL0F05269g, CAGL0G08822g, CAGL0J03168g, CAGL0M11968g, FKS1, GLC7, RHO1, ROM2
